ESR2 (estrogen receptor 2) (part 3 of 4)
Homo sapiens, UniBind robust binding sites

Method: ChIP-seq peaks with a well-placed motif match, within 1000 bases of a transcription start site; from most of the collection's experiments

Genes with a site, most supported first, continued:
AMPD2 GNAT2 GSTM3 CSF1 CEPT1 DRAM2 OVGP1 RHOC SLC16A1 ENSG00000226419 LRIG2 LRIG2-DT MAGI3 RSBN1 AL137856.1 DCLRE1B AP4B1 TSHB NGF VANGL1 ATP1A1 ATP1A1-AS1 CD58 MAN1A2 TENT5C
TENT5C-DT WDR3 GDAP2 WARS2 WARS2-AS1 AL359915.1 LINC01780 POLR3C RNF115 TXNIP APH1A C1orf54 RPRD2 TARS2 MCL1 LOC107985203 ARNT MINDY1 SEMA6C ENSG00000289288 LYSMD1 ENSG00000163156 TUFT1 AL365436.2 SNX27
AL391335.1 RORC THEM4 AL450992.3 S100A11 FLG-AS1 S100A9 RN7SL44P S100A2 CHTOP ENSG00000271853 AL162258.2 SNAPIN ILF2 INTS3 GATAD2B CRTC2 RPS27 ENSG00000231837 ATP8B2 IL6R FLAD1 ADAM15 DPM3 TRIM46
KRTCAP2 MTX1 ENTREP3 SCAMP3 FDPS ASH1L MSTO1 ASH1L-AS1 ARHGEF2-AS2 SSR2 LOC105371729 IQGAP3 AL590666.4 METTL25B ISG20L2 HDGF PRCC SH2D2A NTRK1 RN7SL612P VDAC1P9 AIM2 OR10J6P DUSP23 AL121987.1
PEA15 PEX19 USP21 AL590714.1 AL592295.4 AL831711.1 DUSP12 ATF6 ATF6-DT MIR4654 PBX1 MGST3 UCK2 TMCO1 ENSG00000203307 ADCY10 SLC19A2 Z99572.1 FIRRM METTL18 LINC01681 GORAB GORAB-AS1 PIGC SUCO
DARS2 CENPL ENSG00000270084 RC3H1 RC3H1-DT RABGAP1L RABGAP1L-DT COP1 ENSG00000236021 RASAL2 TEX35 LOC101928866 ENSG00000289432 FAM20B ABL2 ENSG00000230124 IER5 ENSG00000289589 LINC01732 GLUL DHX9 ENSG00000287808 RGL1 ARPC5 SWT1
TRMT1L TPR ODR4 CDC73 C1orf53 NEK7 KIF14 CAMSAP2 KIF21B AL358473.1 TMEM9 IPO9 IPO9-AS1 RNPEP ELF3 ARL8A PPP1R12B ADIPOR1 TMEM183A MYOG ADORA1 ZC3H11A ZBED6 KISS1 LRRN2
NFASC RASSF5 EIF2D DYRK3 DYRK3-AS1 MAPKAPK2 ENSG00000271680 YOD1 HHAT PPP2R5A SMYD2 CENPF TGFB2 LYPLAL1 LYPLAL1-DT IARS2 MTARC1 ENSG00000286231 DUSP10 ENSG00000228437 LOC101927143 ENSG00000229400 LBR SRP9 LINC01703
ACBD3 LIN9 CDC42BPA ZNF678 JMJD4 SNAP47 LOC105373289 MRPL55 GUK1 LOC124904535 LOC101927401 RNF187 ENSG00000279306 LOC124900442 URB2 TAF5L C1orf198 ENSG00000223393 TTC13 ARV1 MIR1182 FAM89A ENSG00000287450 MAP10 PCNX2
ENSG00000251508 SLC35F3 AL160408.5 B3GALNT2 NID1 HEATR1 EXO1 ENSG00000288723 ENSG00000224727 AKT3 LINC02774 ADSS2 CATSPERE DESI2 DRC8 ENSG00000272195 CNST AL591848.3 ENSG00000227953 AHCTF1 ZNF670-ZNF695 ENSG00000290683 ZNF496 ZNF496-DT ENSG00000289728
ZNF672 LARP4B IDI1 PFKP ENSG00000289994 ENSG00000233117 LINC00705 MANCR CALML3 ENSG00000205488 AL732437.1 ASB13 AL596094.1 FBH1 ANKRD16 PFKFB3-AS1 LINC02642 KIN ATP5F1C ENSG00000270234 ENSG00000289920 MIR548AK UCMA FAM107B SUV39H2
ENSG00000272853 DCLRE1C NMT2 TRDMT1 NSUN6 MSRB2 ENSG00000286924 PTF1A PRTFDC1 AL512598.1 ENSG00000285859 ENKUR MYO3A APBB1IP ABI1 LINC02652 SVIL-AS1 LOC105376473 MTPAP DNM1P17 ENSG00000235679 ZEB1 ZEB1-AS1 ARHGAP12 LINC00838
ENSG00000226386 CUL2 MIR4683 ENSG00000287528 ZNF33A ENSG00000224761 ENSG00000290887 ZNF37BP BMS1 ZNF239 ZNF485 CAP1P2 RASSF4 TMEM72-AS1 AL353801.3 ENSG00000230869 ZNF488 ENSG00000248682 SGMS1 AC069079.1 IPMK TFAM BICC1 RHOBTB1 LOC107984236
CTNNA3 AL133551.1 RUFY2 DNA2 SLC25A16 CCAR1 DDX50 DDX21 ENSG00000235645 AIFM2 CDH23 CDH23-AS1 CHST3 DNAJB12 MICU1 DNAJC9 DNAJC9-AS1 ANXA7 PPP3CB PPP3CB-AS1 ZSWIM8 NDST2 ENSG00000272916 AC063962.1 VDAC2
DLG5 ENSG00000233871 AL731555.1 ZMIZ1-AS1 ZMIZ1 SFTPA1 LINC00857 PRXL2A TSPAN14 ENSG00000226659 GHITM AL603756.1 CCSER2 GRID1-AS2 WAPL WAPL-DT LDB3 ATAD1 CFL1P1 PANK1 PANK1-AS1 KIF20B AL157400.3 BTAF1 CPEB3
MARCHF5 CEP55 PLCE1 NOC3L HELLS PDLIM1 ZNF518A AC021037.1 TM9SF3 LCOR ARHGAP19 ARHGAP19-SLIT1 ZDHHC16 EXOSC1 LOXL4 GOT1 DNMBP ERLIN1 CHUK ENSG00000227492 ENSG00000231188 KAZALD1 KAZALD1-DT SMARCE1P7 BTRC
POLL DPCD MIR3158-1 MIR3158-2 NFKB2 ACTR1A ARL3 SFXN2 ENSG00000166272 BORCS7 ENSG00000270316 AL358790.1 PCGF6 PDCD11 ATP5MK NEURL1-AS1 LINC02620 SMNDC1 ENSG00000225292 NHLRC2 DCLRE1A MIR3663HG RPL17P36 DENND10 BAG3
ATE1 ENSG00000226864 PLEKHA1 C10orf88 OAT EDRF1 EDRF1-DT AL158835.2 BCCIP UROS AL589787.2 C10orf90 MKI67 GLRX3 BNIP3 PWWP2B TUBGCP2 ZNF511 ZNF511-PRAP1 PHRF1 DEAF1 EPS8L2 SLC25A22 CHID1 TOLLIP
TOLLIP-DT TSSC4 ZNF195 NUP98 PGAP2 MMP26 TRIM6 TRIM6-TRIM34 APBB1 PPFIBP2 SYT9-AS1 ENSG00000271758 CASC23 TMEM9B ENSG00000254860 IPO7 ENSG00000254554 AMPD3 RNF141 IRAG1-AS1 ZBED5 ZBED5-AS1 RASSF10 ENSG00000254670 RPS13
SAAL1 ENSG00000255254 ENSG00000212789 TSG101 ENSG00000289499 CSRP3 NAV2 FANCF SVIP AC006299.1 KIF18A METTL15 ELP4 IMMP1L PRRG4 TCP11L1 HIPK3 CD59 ENSG00000284969 FJX1 PRR5L API5 AC068205.2 ALKBH3-AS1 AC087521.3
CD82 RPL34P22 CRY2 CHRM4 ATG13 HARBI1 ZNF408 ARHGAP1 AC090589.2 ARFGAP2 ENSG00000243802 SLC39A13-AS1 PSMC3 MTCH2 PTPRJ SSRP1 SLC43A3 RTN4RL2 ZFP91 ENSG00000255073 OR4D7P MRPL16 VPS37C TMEM138 CYB561A3
LOC105369329 LRRC10B MIR4488 MYRF TMEM258 FEN1 MIR611 FADS2 FADS1 FTH1 ENSG00000279491 MTA2 LBHD1 UQCC3 UBXN1 TAF6L AP001160.2 TMEM223 WDR74 SLC3A2 SNHG1 SNORD28 SNORD25 SNORD27 SNORD26
LOC124900306 PLAAT3 ATL3 ZFTA SPINDOC VEGFB AP001453.1 FKBP2 LOC114841035 CATSPERZ PRDX5 CCDC88B LOC102723878 MEN1 EHD1 CDCA5 ZFPL1 LOC105369344 DPF2 FAUP4 MALAT1 AP000769.2 TALAM1 LTBP3 ZNRD2
ENSG00000260233 EHBP1L1 ENSG00000289339 ENSG00000290026 MAP3K11 RELA RELA-DT GAL3ST3 AP006287.2 ENSG00000254762 B4GAT1 B4GAT1-DT SLC29A2 MRPL11 PELI3 ZDHHC24 ACTN3 RBM14 RBM14-RBM4 RBM4 LRFN4 MIR3163 PC RHOD SSH3
AP001885.2 AP003419.3 RAD9A PPP1CA CORO1B AIP CDK2AP2 ENSG00000289343 NUDT8 UNC93B1 NDUFS8 GLTC1 CPT1A IGHMBP2 MRPL21 TPCN2 SMIM38 ENSG00000260877 LINC02753 NADSYN1 LAMTOR1 INPPL1 RNU7-105P PDE2A-AS1 ARAP1-AS2
AP002761.2 ENSG00000256347 AP000763.4 RAB6A AP002770.1 PAAF1 COA4 UCP2 AP003717.4 C2CD3 PPME1 PGM2L1 AP001372.1 AP001085.1 LIPT2 LIPT2-AS1 SNORD15A GDPD5 SERPINH1 THAP12 GVQW3 EMSY EMSY-DT AP003119.1 PAK1
AP003680.1 RSF1 AAMDC USP35 KCTD21 TMEM126A AP003059.2 PRSS23 NOX4 TAF1D BKGD ENSG00000284057 MED17 CWC15 KDM4D LOC100420801 ENDOD1 ENSG00000245552 SESN3 FAM76B CEP57 ARHGAP42 ARHGAP42-AS1 TMEM123 TMEM123-DT
LINC02552 AASDHPPT KBTBD3 CWF19L2 ACAT1 AP002433.1 NPAT ATM POGLUT3 RDX POU2AF3 AP002008.1 LAYN ALG9 CFAP68 FDXACB1 ENSG00000258529 ENSG00000213234 DRD2 ZW10 HTR3A ZBTB16 SIK3 AP000936.1 SIDT2
PCSK7 RNF214 BACE1 CEP164 AP000892.1 DSCAML1 UBE4A KMT2A BCL9L HYOU1 HMBS ENSG00000289124 HINFP CBL C1QTNF5 ENSG00000289553 OAF TLCD5 SORL1-AS1 MIR100HG ZNF202 ENSG00000290080 SLC37A2 ENSG00000260209 CDON
RPUSD4 SIRAL1 LOC105369558 LINC02098 ETS1 MIR6090 ADAMTS15 SLC6A12 NINJ2 NINJ2-AS1 ERC1 AC004803.1 AC005293.1 LINC02371 ENSG00000255669 FOXM1 RHNO1 TULP3 TEAD4 ENSG00000242444 AC007848.2 CD9 TNFRSF1A RN7SL391P ATN1
C1RL C1RL-AS1 PEX5 AC018653.1 FOXJ2 GABARAPL1 ENSG00000255958 CDKN1B APOLD1 DDX47 RPL37AP9 GPRC5A GPRC5D-AS1 WBP11 C12orf60 RERG STRAP EPS8 SOX5 KRAS STK38L MRPS35 ENSG00000256377 ENSG00000257225 PRICKLE1
TWF1 SCAF11 ENSG00000289046 SLC38A1 HDAC7 KANSL2 CACNB3 KMT2D TUBA1B ENSG00000258017 TUBA1C ENSG00000258101 CERS5 LARP4 SMAGP AC068987.2 ENSG00000257137 LINC00592 KRT7 ENSG00000258253 KRT74 KRT18 ITGB7 ATP5MC2 ENSG00000277994
HOXC10 ENSG00000251151 ENSG00000273049 HOXC4 ENSG00000273046 CBX5 HNRNPA1 COPZ1 AC009779.5 BLOC1S1 ENSG00000258311 CDK2 PMEL AC025162.1 RAB5B SMARCC2 AC073896.4 RNF41 ANKRD52 BAZ2A STAT6 CTDSP2 SRGAP1 ENSG00000255866 CAND1
MDM2 CPM LOC124900332 FAABTP ENSG00000236333 LINC02444 PHLDA1 PHLDA1-AS1 AC124784.1 SYT1 GALNT4 ENSG00000270344 SOCS2 SOCS2-AS1 CRADD TMCC3 NR2C1 VEZT FGD6 AMDHD1 CCDC38 ELK3 MIR4303 TMPO TMPO-AS1
BLTP3B BLTP3B-DT ARL1 GNPTAB WASHC3 LINC00485 ENSG00000257415 HCFC2 GLT8D2 SLC41A2 NOPCHAP1 APPL2 AC078874.1 C12orf75 RNU7-94P TCP11L2 RIC8B ENSG00000257545 ENSG00000289344 PWP1 SART3 MVK MMAB GIT2 IFT81
ANAPC7 ARPC3 TCTN1 LINC02356 MAPKAPK5 MAPKAPK5-AS1 ENSG00000292259 HECTD4 RPL6 DDX54 RITA1 PLBD2 SDS RBM19 TBX3 ENSG00000257683 MIR4472-2 TAOK3 LINC00934 PRKAB1 PRKAB1-AS1 RAB35 RAB35-AS1 COX6A1 ENSG00000111780
NRAV OASL P2RX7 ANAPC5 RNF34 ORAI1 SETD1B LINC01089 PSMD9 ENSG00000256950 AC069503.4 B3GNT4 AC027290.1 ABCB9 ARL6IP4 PITPNM2 MTRFR CDK2AP1 KMT5A SNRNP35 RILPL1 DDX55 RPL27P12 AC068790.6 ENSG00000178882
UBC RPL22P19 LINC00939 LINC02826 AC068787.5 RAN ENSG00000226356 AC140118.1 AC137590.2 EP400P1 ENSG00000280150 GOLGA3 ENSG00000278337 TUBA3C TUBA3C-DT PSPC1 ST6GALNAC4P1 ZMYM2 EEF1AKMT1 XPO4 LATS2 MIPEP PCOTH SPATA13 ENSG00000273167
AL391560.2 MTMR6 NUP58 AL590787.1 ENSG00000234772 PAN3 ENSG00000261485 AL354674.1 LINC00385 KATNAL1 ALOX5AP ENSG00000236094 ENSG00000289617 STARD13 SPART-AS1 SPART CCNA1 SUPT20H WBP4 MIR3168 NUFIP1 GPALPP1 TPT1 ENSG00000170919 AL138963.4
CBY2 RB1 RB1-DT PHF11 TRIM13 MIR3613 VPS36 ENSG00000290856 TDRD3 LINC00393 FBXL3 MYCBP2-AS1 DOCK9 AL355338.1 NALF1 SPACA7BP LOC105370364 ENSG00000215881 DCUN1D2 SLC9D1 MIR4502 CHAMP1 CCNB1IP1 PIP4P1 RNASE10
CHD8 TRDD3 TRDV3 MMP14 LRP10 RBM23 ENSG00000237054 C14orf119 BCL2L2 NGDN THTPA DHRS4 DHRS4-AS1 DHRS4L1 PSME1 EMC9 PRKD1 ENSG00000287142 NUBPL ENSG00000257155 RNU6-7 AL161665.2 EGLN3 SPTSSA EAPP
CFL2 SRP54 ENSG00000258704 AL133163.2 RPLP0P3 TRAPPC6B PNN PNN-AS1 MIA2 MIA2-AS1 DORIP1 ENSG00000258633 PRPF39 PRPF39-DT MIS18BP1 ENSG00000278009 RPL36AL MGAT2 DNAAF2 POLE2 KLHDC2 NEMF ARF6 ENSG00000289531 SOS2
CDKL1 AL359397.1 SAV1 ENSG00000289866 PYGL ENSG00000258711 FRMD6 LOC102723604 STYX GNPNAT1 GNPNAT1-DT DDHD1-DT BMP4 GMFB SOCS4 WDHD1 LGALS3 DLGAP5 ATG14 LINC00520 TMEM260 ACTR10 PSMA3-AS1 TIMM9 KIAA0586
DAAM1 GPR135 JKAMP PPM1A SIX4 SNAPC1 PPP2R5E ENSG00000261242 WDR89 LOC105370532 SYNE2 ESR2 AL161756.1 MTHFD1 ENSG00000234911 MAX ATP6V1D EIF2S1 PIGH RDH11 SLC39A9 ERH ENSG00000275630 PCNX1 AC004825.2
SIPA1L1-AS1 PAPLN MIDEAS PTGR2 ENSG00000258653 NPC2 ISCA2 LOC100419503 MLH3 TTLL5 ERG28 IFT43 GPATCH2L AC016526.4 ESRRB ANGEL1 POMT2 GSTZ1 ALKBH1 SLIRP GTF2A1 GTF2A1-AS1 SEL1L AL358292.1 GALC
RNU6-835P PTPN21 ZC3H14 EML5 TTC8 PSMC1 CALM1 TTC7B LINC02321 SNORA11B CPSF2 NDUFB1 LGMN GOLGA5 UBR7 GON7 ASB2 DICER1 DICER1-AS1 CCNK SETD3 CCDC85C AL160313.1 ENSG00000258982 MIR655
MIR412 MIR369 MIR409 MIR541 DIO3OS PPP2R5C ENSG00000289049 AL118558.3 ENSG00000289482 WDR20 ZNF839 ENSG00000289862 TNFAIP2 ENSG00000259717 EIF5 ENSG00000291313 TRMT61A ENSG00000260285 AL049840.4 ASPG INF2 ADSS1 AKT1 CEP170B CLBA1
CDCA4 MTA1 MTA1-DT CRIP2 IGHG4 IGHA1 IGHD1-14 IGHV1-2 IGHV3-16 ENSG00000274835 MIR4715 AC127522.1 NSMCE3 MTMR10 ENSG00000259720 AVEN KATNBL1 SLC12A6 LPCAT4 GOLGA8B CDIN1 MEIS2 AC078909.1 LINC01852 ENSG00000259409
ENSG00000279409 PLCB2 INAFM2 AC013356.4 KNSTRN AC013356.2 CHST14 RPUSD2 KNL1 RMDN3 ENSG00000251161 EXD1 CHP1 OIP5-AS1 NDUFAF1 MGA ZNF106 STARD9 CDAN1 TMEM62 CCNDBP1 AC068724.1 LOC124903478 TUBGCP4 ZSCAN29
PDIA3 CATSPER2P1 SERF2 SPG11 DUT DUT-AS1 CEP152 ENSG00000259700 SHC4 EID1 SECISBP2L ENSG00000259467 CYP19A1 LYSMD2 TMOD2 AC026770.1 MIR1266 ARPP19 RSL24D1 CCPG1 PIERCE2 PYGO1 ENSG00000285805 NEDD4 MINDY2
RNF111 MYO1E GTF2A2 ANXA2 ENSG00000259675 TPM1 ENSG00000259498 LACTB CA12 SNX1 CSNK1G1 ZNF609 OAZ2 CLPX HACD3 SLC24A1 INTS14 TIPIN SNAPC5 MIR4512 ZWILCH RPL4 SNORD18A LINC01169 AAGAB
IQCH RNU6-1 PIAS1 ANP32A TLE3 AC026583.1 LINC02205 LINC02204 CT62 GRAMD2A HEXA HEXA-AS1 ENSG00000260729 ARIH1 ENSG00000261423 CD276 STOML1 PML CCDC33 CYP11A1 ENSG00000261821 UBL7 UBL7-DT ARID3B EDC3
CSK SCAMP2 TRCG1P IMP3 AC105020.6 FBXO22 NRG4 SCAPER TSPAN3 PEAK1 LINGO1-AS3 AC104758.2 SKIC8 AC090607.5 HYKK PSMA4 CHRNA5 ENSG00000259555 MORF4L1 RASGRF1 TMED3 ENSG00000260674 AC015871.4 MESD TLNRD1
LOC128071545 AC103858.1 AP3B2 RAMAC C15orf40 ENSG00000288850 ENSG00000260608 BTBD1 MIR4515 ENSG00000259404 ENSG00000259609 ENSG00000291062 ZNF592 ENSG00000291212 AKAP13 MIR7706 KLHL25 AEN ENSG00000260123 FANCI ARPIN ARPIN-AP3S2 ZNF710 FURIN MAN2A2
PRC1 VPS33B VPS33B-DT AC068831.6 ENSG00000284946 SLCO3A1 AC108457.1 IGF1R LUNAR1 LOC105371022 AC015712.1 GCAWKR ALDH1A3 AC019254.2 CHSY1 SELENOS TM2D3 ENSG00000289028 AXIN1 ENSG00000230428 CAPN15 ENSG00000277142 MIR5587 ENSG00000261691 RHOT2
JMJD8 RPUSD1 CHTF18 LMF1 TPSD1 AC120498.2 MRPS34 EME2 NDUFB10 RPS2 ENSG00000255198 ENSG00000255513 SNORA78 CASKIN1 TBC1D24 ENSG00000259784 KCTD5 ENSG00000279901 FLYWCH2 PAQR4 PKMYT1 LOC124900372 ZNF263 TIGD7 ZNF75A
CORO7-PAM16 CORO7 HMOX2 NMRAL1 CDIP1 ZNF500 AC018767.1 ABAT CARHSP1 HAPSTR1 RPL21P119 AC012178.1 EMP2 ENSG00000262703 LITAF GSPT1 CPPED1 MRTFB BMERB1 XYLT1 ENSG00000258186 ENSG00000291073 CDR2 CDR2-DT RBBP6
ARHGAP17 ENSG00000271105 KATNIP GTF3C1 SULT1A1 ATXN2L AC145285.6 SH2B1 TUFM ENSG00000198106 ENSG00000289029 MAZ AC009133.2 TBX6 SMG1P5 ENSG00000273724 AC116348.3 ZNF689 ENSG00000289491 FBRS ZNF668 ZNF646 ARMC5 AC026471.1 TGFB1I1
ENSG00000280132 ZNF267 LOC105371200 LINC01566 PHKB ITFG1 TENT4B LOC124900375 SALL1 LOC105371256 RBL2 AC018553.2 IRX5 RN7SL841P MIR3935 MT1E ENSG00000260148 CX3CL1 CIAPIN1 COQ9 POLR2C ADGRG1 USB1 ZNF319 CSNK2A2
GINS3 AC009118.2 NDRG4 SLC38A7 CMTM3 PDP2 TRADD FBXL8 NOL3 MATCAP1 E2F4 TPPP3 RNU1-123P ZDHHC1 AC027682.5 GFOD2 PSMB10 ENSG00000261884 NFATC3 ESRP2 PLA2G15 SLC7A6OS PRMT7 TANGO6 PDF
TERF2 CYB5B NQO1 NQO1-DT AARS1 DDX19B VAC14 ZNF19 ATXN1L ZFHX3 AC009120.4 GLG1 WDR59 ZFP1 CFDP1 AC009163.7 TMEM170A ENSG00000261717 ADAT1 ENSG00000287194 MON1B CMC2 CENPN ENSG00000286221 ATMIN
ENSG00000260213 GCSH ENSG00000260643 ENSG00000284512 GAN ENSG00000289067 ENSG00000279021 ENSG00000279476 HSBP1 CDH13-AS2 ENSG00000288849 OSGIN1 MBTPS1 ENSG00000260018 MEAK7 ZDHHC7 AC092127.1 GSE1 GINS2 CLMB AC092723.5 ENSG00000268804 C16orf95 C16orf95-DT FBXO31
BANP RNF166 CTU2 PIEZO1 ENSG00000200084 CHMP1A SPATA33 TCF25 CENPBD1P AFG3L1P DRC4 URAHP GLOD4 MRM3 ABR YWHAE MIR22 DPH1 AC090617.3 OVCA2 AC090617.10 HIC1 SGSM2 TSR1 ENSG00000289388
CTNS SHPK ENSG00000262304 HASPIN NCBP3 UBE2G1 SPNS3 PFN1 ENO3 CAMTA2 AC004771.3 ENSG00000262678 INCA1 ENSG00000227495 ENSG00000262855 NUP88 RPAIN C1QBP RNU6-1264P TXNDC17 KIAA0753 LOC122526780 MED31 C17orf100 RNASEK-C17orf49
ENSG00000215067 RNASEK ASGR1 MIR324 GABARAP ENSG00000279641 ELP5 CTDNEP1 CLDN7 ENSG00000262302 SLC2A4 NLGN2 TMEM256 ENSG00000262481 SENP3 WRAP53 TP53 CYB5D1 NAA38 CNTROB TRAPPC1 ALOXE3 PER1 LINC00324 MYH10
SCO1 ADPRM MAP2K4 RPL21P122 ELAC2 LINC02093 LOC124903931 ENSG00000279660 ADORA2B CENPV UBB SNHG29 ENSG00000277108 SNORD49A ZNF287 MPRIP AC104024.4 PLD6 NT5M RASD1 GID4 ATPAF2 AC127537.1 SMCR8 TOP3A
EPN2 B9D1 AC124066.1 SLC47A1 SLC47A2 ENSG00000262681 AC005722.4 ULK2 SPECC1-DT TMEM11 TMEM11-DT LINC02693 UBBP4 WSB1 MIR4522 SYPL1P2 KSR1 ITM2BP1 CPDP1 PIGS RPL23A SNORD42B NEK8 AC010761.6 TRAF4
AC010761.4 DHRS13 PHF12 ENSG00000263709 MYO18A TAOK1 AC068025.1 MIR4523 ENSG00000290082 TP53I13 AC104564.3 ANKRD13B CORO6 CPD AC005562.1 ENSG00000264538 ENSG00000290928 CRLF3 RNF135 AC138207.4 SUZ12 LRRC37B PSMD11 ENSG00000280245 RFFL
RAD51D AP2B1 AC015849.2 AC243829.1 CCL3L3 ZNHIT3 AATF DUSP14 ENSG00000289110 MLLT6 AC006449.2 CISD3 CWC25 MIR4727 AC091178.2 RDM1P5 RPL19 FBXL20 AC005288.1 CDK12 ORMDL3 PSMD3 THRA MSL1 CDC6
TOP2A RPL23AP75 LOC105371773 SMARCE1 AC073508.3 KRTAP2-4 LOC100505782 AC019349.1 KRT13 MIR6510 KRT19 KRT14 KRT42P CNP NKIRAS2 DNAJC7 RAB5C ENSG00000267261 ENSG00000267658 AC099811.5 STAT5B STAT3 NAGLU ENSG00000266929 TUBG1
RETREG3 PLEKHH3 EZH1 CNTD1 COA3 PSME3 RND2 BRCA1 NBR2 NBR1 ENSG00000267002 TMEM101 TMUB2 ASB16-AS1 ATXN7L3 ATXN7L3-AS1 SLC25A39 GPATCH8 FZD2 DBF4B PLCD3 FMNL1 AC003070.1 ENSG00000264070 ENSG00000291175
WNT3 GOSR2 ENSG00000261886 ENSG00000262633 ENSG00000262879 CDC27 EFCAB13 NPEPPS KPNB1 KPNB1-DT SP2 ENSG00000264920 CDK5RAP3 NFE2L1 NFE2L1-DT CBX1 HOXB3 HOXB-AS3 UBE2Z ENSG00000248278 LOC124904116 SLC35B1 AC015795.1 AC027801.1 AC027801.3
PPP1R9B AC015909.3 TMEM92 LUC7L3 TOB1-AS1 SPAG9 NME1-NME2 NME1 COX11 STXBP4 MMD AC015912.1 COIL ENSG00000229590 MKS1 LPO LOC105371841 SUPT4H1 MTMR4 ENSG00000289147 RAD51C TEX14 IGBP1C PPM1E SKA2
MIR4729 CLTC AC091271.1 VMP1 PTRH2 TUBD1 RPS6KB1 RNFT1 RNFT1-DT LOC100996660 AC025048.7 USP32 LINC02875 ENSG00000265262 TANC2 AC005972.3 TACO1 MAP3K3 LIMD2 POLG2 CEP95 LRRC37A3 PRKCA NOL11 RN7SL622P
AMZ2 AC005332.4 ENSG00000290793 PRKAR1A LINC02097 AC137735.1 RPL38 KIF19 BTBD17 RNA5SP448 NHERF1 MIR3615 FDXR JPT1 SUMO2 NUP85 H3-3B UNK MIR4738 UNC13D WBP2 MRPL38 FBF1 ACOX1 TEN1
TEN1-CDK3 EVPL MIR6868 EXOC7 AANAT UBE2O TNRC6C SYNGR2 BIRC5 ENSG00000283914 ENSG00000279886 ENSG00000267737 PGS1 LGALS3BP C1QTNF1 ENPP7 AC100791.1 GAA AC120024.1 NPTX1 ENSG00000290024 TEPSIN NDUFAF8 RENO1 AC110285.5
ENSG00000279692 AC139149.1 FSCN2 NPLOC4 TSPAN10 PDE6G MCRIP1 PPP1R27 ANAPC11 ALYREF PYCR1 NOTUM GPS1 DUS1L LINC01970 CD7 CYBC1 AC132938.6 FOXK2 FN3K TBCD USP14 THOC1 ENSG00000263884 CLUL1
YES1 AP000894.4 SMCHD1 MYL12B MYL12-AS1 AP001025.1 TGIF1 DLGAP1-AS6 ENSG00000265316 L3MBTL4-AS1 MTCL1 RALBP1 AP001381.1 CHMP1B ENSG00000267165 ENSG00000267292 PPIAP56 AP005264.1 AFG3L2 CEP76 AP005482.2 LDLRAD4-AS3 RPL36AP49 ZNF519 AP006261.1
MIB1 AC027449.1 RBBP8 AC090912.1 MIR4741 ANKRD29 LAMA3 AC104961.1 TAF4B DSC2 ENSG00000265888 DSG2 AC021549.1 ZSCAN30 ZNF271P AC011815.1 ZNF24 RPRD1A ELP2 SLC39A6 ENSG00000288917 MOCOS COSMOC FHOD3 TPGS2
KIAA1328 MLECP1 SLC14A2 EPG5 ATP5F1A PIAS2 KATNAL2 ENSG00000279629 ENSG00000264971 RPLP0P11 MEX3C ENSG00000280098 CCDC68 ATP8B1 NEDD4L MIR122HG KDSR KDSR-DT DSEL RTTN LOC105372180 SOCS6 ENSG00000264116 ENSG00000276397 MBP
ATP9B TXNL4A ADNP2 TPGS1 ENSG00000266933 CDC34 ENSG00000267751 POLRMT RNF126 AC004156.1 PTBP1 CFD WDR18 POLR2E GPX4 STK11 ATP5F1D CIRBP-AS1 NDUFS7 GAMT UQCR11 ENSG00000267059 ATP8B3 REXO1 ABHD17A
CSNK1G2 MOB3A GADD45B THOP1 ENSG00000288906 GNA15 FZR1 ENSG00000267436 MFSD12 AC005786.2 HMG20B NMRK2 EEF2 AC016586.1 LRG1 ENSG00000267385 MYDGF UHRF1 KDM4B ZNRF4 RPL36 HSD11B1L MICOS13 CATSPERD LONP1
DUS3L NRTN CLPP AC011491.3 KHSRP ENSG00000275234 INSR ARHGEF18 ENSG00000267852 TRAPPC5 FCER2 TIMM44 AC010336.8 HNRNPM ENSG00000279827 ZNF558 MBD3L1 AC008734.2 OR7D2 ZNF559 ZNF559-ZNF177 ZNF266 ENSG00000287275 ZNF426 ZNF426-DT
ZNF561 ZNF561-AS1 UBL5 AC020931.1 PPAN PPAN-P2RY11 ICAM1 TYK2 CDC37 MIR1181 KRI1 CDKN2D ILF3 ILF3-DT LDLR ZNF833P ENSG00000289985 ZNF440 ENSG00000286098 ENSG00000257355 ZNF878 ZNF844 ENSG00000213297 ZNF625 ZNF136
ZNF442 ZNF443 ENSG00000268870 ZNF709 ENSG00000269755 ENSG00000196826 ZNF564 DHPS ENSG00000285589 TNPO2 JUNB MAST1 RAD23A STX10 IER2 ENSG00000267598 YJU2B ASF1B ADGRE5 DDX39A PTGER1 GIPC1 DNAJB1 NDUFB7 HACL2
ENSG00000267594 TPM4 ENSG00000279198 FAM32A EPS15L1 ENSG00000289330 SIN3B MYO9B HAUS8 ENSG00000269095 MRPL34 MVB12A PGLS PGLS-DT COLGALT1 CCDC124 KCNN1 ARRDC2 RAB3A AC005759.1 LSM4 LRRC25 ELL UBA52 TM6SF2
ENSG00000267629 CILP2 LPAR2 GMIP ATP13A1 ZNF101 ZNF14 ZNF506 ENSG00000267581 ZNF253 ZNF93 ENSG00000267383 ZNF826P ZNF626 ENSG00000269110 ZNF66 ZNF85 ZNF430 ZNF714 ZNF431 ZNF708 ZNF738 ZNF493 ZNF429 ZNF100
ZNF43 ENSG00000269837 ZNF675 ZNF681 AC093074.1 ENSG00000283403 LOC100420587 URI1 RHPN2 ENSG00000289378 CEBPA CEBPA-DT AC010504.1 GPI PDCD2L UBA2 LOC124904695 WTIP USF2 TMEM147 TMEM147-AS1 KMT2B LIN37 ZNF566 ZNF566-AS1
ZNF850 ZNF850-DT ZNF420 AC010632.1 SIPA1L3 WDR87 DPF1 SPINT2 C19orf33 YIF1B GGN SPRED3 TSLIG3C LOC124904710 MAP4K1 EIF3K ACTN4 SARS2 MRPS12 FBXO17 AC011455.6 PAK4 PAF1 MED29 ENSG00000288919
ZFP36 PLEKHG2 RPS16 EID2B AC011500.3 EID2 ENSG00000269460 FBL PSMC4 PLD3 C19orf47 SERTAD1 AC010271.2 ITPKC COQ8B RAB4B ENSG00000171570 HNRNPUL1 CCDC97 LOC105372401 CEACAM21 DNAJC19P2 AC243967.3 RPS19 CD79A
MEGF8 CEACAMP9 ZNF575 SMG9 ZNF45 ZNF284 ZNF234 ENSG00000289428 ZNF112 PVR ENSG00000288773 TOMM40 ENSG00000267282 RELB ZNF296 BLOC1S3 MARK4 KLC3 VASP AC074212.1 DMWD IRF2BP1 CCDC61 LOC93429 IGFL2-AS1
STRN4 FKRP AC008622.2 AP2S1 ARHGAP35 ZC3H4 MEIS3 EHD2 SELENOW LIG1 ZSWIM9 CARD8 ODAD1 KDELR1 SPACA4 DBP SEC1P FTL KCNA7 RN7SL708P RPL13A AP2A1 PNKP AKT1S1 KCNC3
KLK1 KLK15 KLKP1 KLK9 ENSG00000269741 ENSG00000267895 LOC100133225 ZNF614 ZNF83 LOC122539214 ZNF600 ZNF765 MYADM ENSG00000228323 PRPF31 TFPT CNOT3 MBOAT7 TSEN34 ENSG00000251431 TTYH1 LENG9 KIR2DL4 RDH13 AC010327.8
IL11 ZNF628 ENSG00000269859 SBK2 ZNF524 FIZ1 ZNF865 ZNF580 ZSCAN5A ZSCAN5A-AS1 ZNF583 ZNF805 ZNF460-AS1 ZNF543 ZNF548 ENSG00000269533 ZNF749 TPRG1LP1 ZNF776 ZNF552 ZNF256 ZNF606 ZNF606-AS1 ZSCAN18 ERVK3-1
RPS5 MIR4754 ZNF446 AC012313.7 ENSG00000267858 TMEM18 TMEM18-DT RPS7 LOC124907726 AC017076.1 ENSG00000236790 ASAP2 IAH1 ADAM17 ENSG00000271855 YWHAQ ENSG00000243491 KLF11 LOC124900530 ODC1 ENSG00000257135 NOL10 RN7SL832P AC092687.1 E2F6
TRIB2 NBAS DDX1 AC010745.2 AC010745.4 RDH14 LINC01376 MIR4757 TTC32 ENSG00000271991 LAPTM4A ENSG00000223734 ATAD2B UBXN2A PFN4 FAM228B ENSG00000276087 DNMT3A DTNB KIF3C HADHA HADHB SELENOI ADGRF3 MAPRE3
TMEM214 AGBL5 CGREF1 PREB SLC5A6 ATRAID ZNF513 IFT172 GCKR BABAM2 RBKS WDR43 CLIP4 MEMO1 SLC30A6 SLC30A6-DT YIPF4 BIRC6 LTBP1 CRIM1-DT STRN EIF2AK2 NDUFAF7 CEBPZ PRKD3
CDC42EP3 PIRAT1 GEMIN6 MAP4K3 MAP4K3-DT ZFP36L2 LINC01126 C1GALT1C1L ENSG00000277311 EPAS1 RHOQ ATP6V1E2 MCFD2 AC093732.1 ENSG00000273269 LOC100506235 STON1-GTF2A1L ERLEC1 ENSG00000115239 RPS27A CLHC1 MTIF2 VRK2 AC068193.1 REL
REL-DT PUS10 PEX13 USP34-DT EHBP1 ENSG00000270354 CEP68 LINC02245 VTRNA2-2P LINC03050 LINC01797 ENSG00000235968 PNO1 DNAAF10 APLF FBXO48 ANTXR1 GFPT1 SNRNP27 C2orf42 TIA1 SNRPG ENSG00000235035 TEX261 LOC105374796
